# regulation of TOR signaling

Organism: Rattus norvegicus
Source: Gene Ontology annotations
Aspect: biological process
Evidence codes: IBA biological aspect of ancestor; IEA electronic annotation; IMP mutant phenotype; ISO sequence orthology; ISS sequence or structural similarity

Any process that modulates the frequency, rate or extent of TOR signaling.

Genes annotated directly (12):
- Araf (A-Raf proto-oncogene, serine/threonine kinase): involved in, ISS; ISO
- Fbxo9 (f-box protein 9): involved in, ISS; ISO
- Flcn (folliculin): acts upstream of or within, ISO | involved in, ISS
- Gna12 (G protein subunit alpha 12): involved in, ISS; IEA; ISO
- Lamtor3 (late endosomal/lysosomal adaptor, MAPK and MTOR activator 3): involved in, IEA
- Ros1 (ROS proto-oncogene 1 , receptor tyrosine kinase): involved in, ISS; IBA; ISO
- Sack1d (scaffolding CK1 anchoring protein D): involved in, IBA; IEA; ISO
- Slc7a1 (solute carrier family 7 member 1): involved in, IMP PMID:17234578; IEA
- Slc7a3 (solute carrier family 7 member 3): involved in, IMP PMID:17234578; IEA
- Slc7a3l1 (solute carrier family 7 member 3 like 1): involved in, IEA
- Tmem127 (transmembrane protein 127): acts upstream of or within, ISO
- Zmpste24 (zinc metallopeptidase STE24): acts upstream of or within, ISO

Genes annotated directly: involved in, ISO (5):
Trem2, Rheb, Rragb, Tbck, Rragc

Genes annotated directly: involved in, IEA; ISO (4):
- Gba1 (glucosylceramidase beta 1)
- Gpat3 (glycerol-3-phosphate acyltransferase 3)
- Pkhd1 (PKHD1 ciliary IPT domain containing fibrocystin/polyductin)
- Tti1 (TELO2 interacting protein 1)

Further genes annotated to more specific terms (149):
Akt1 Akt1s1 Akt3 Alg13 Arf5 Armh4 Atm Atp6ap1 Atp6v0c Atp6v0d1 Atp6v1a Atp6v1d Atp6v1e1 Atxn3 Bmal1 C9orf72 Castor1 Castor2 Ccl5 Clec16a Cryba1 Csnk1a1 Ctns Cul3 Ddit4
Depdc5 Deptor Dgkq Dyrk3 Endog Ep300 Epm2a F10 F3 F7 Fnip1 Fnip2 Foxp1 Gabarap Gas6 Golph3 Gpr137b Gpr137c Gpr155 Gsk3a Gsk3b Hdac3 Hif1a Htr6 Itfg2
Kdr Kics2 Klhl22 Kptn Lamtor1 Lamtor1l1 Lamtor2 Lamtor4 Lamtor5 Lars1 Lep Lin28a Mapk3 Mapkapk5 Mat2a Minar1 Mios Mirlet7f-1 Mirlet7f-1os Mirlet7f2 Mlst8 Mtm1 Nckap1l Nlk Npc1
Nprl2 Nprl3 Ogt Otub1 Otud5 Otud7b Pdcd6 Peli1 Pih1d1 Pim1 Pip4p1 Prex1 Prkaa1 Prkaa2 Prkaca Prkacb Prmt1 Psenen Pten Rbx1 Reln Rhebl1 Rictor Rnf152 Rnf167
Rps6ka1 Rps6kb1 Rptor Rraga Rragd Samtor Sar1a Sar1b Sec13 Seh1l Sesn1 Sesn2 Sesn3 Sh3bp4 Shq1 Sik3 Sirt1 Slc38a9 Smcr8 Spaar Src Srms Stambpl1 Sting1 Stk11
Syk Szt2 Tbc1d7 Tbk1 Tnfaip8l1 Tsc1 Tsc2 Tulp3 Ube2d1 Ube2n Ube2w Ube3a Ubr1 Ubr2 Usp32 Usp4 Usp7 Usp9x Vhl Wdr24 Wdr59 Xbp1 Ywhag Ywhaz

Identifier: GO:0032006
Synonyms: regulation of target of rapamycin signaling pathway; regulation of target of rapamycin signalling pathway; regulation of TOR signaling pathway; regulation of TOR signalling pathway
Parent terms: is a regulation of intracellular signal transduction
Regulates: regulates TOR signaling
Child terms with annotated genes: negative regulation of TOR signaling (75); positive regulation of TOR signaling (85); regulation of TORC1 signaling (112); regulation of TORC2 signaling (12)
